Organism: Danio rerio
Source: ZFIN single-gene phenotypes, by affected structure or process
Aspect: biological process

Genes whose perturbation gives this phenotype (1):
- col8a1a (collagen, type VIII, alpha 1a): (disrupted) col8a1a<m208/m208> ZDB-PUB-081203-22

Phenotype: hypochord development
The process whose specific outcome is the progression of the hypochord over time, from its formation to the mature structure. The hypochord is a transient rod-like structure in the embryos of fish, lampreys and amphibians that is located immediately ventral to the notochord. The hypochord may play a role in positioning the dorsal aorta.
Identifier: GO:0055016
Synonyms: subnotochordal rod development
Parent terms: is a tissue development; is a embryonic organ development
